Organism: Canis lupus familiaris
Source: Gene Ontology annotations (part 2 of 2)
Aspect: cellular component
Further genes annotated only to more specific terms: 969
Evidence codes: EXP inferred from experiment; IBA biological aspect of ancestor; IDA direct assay; IEA electronic annotation; ISS sequence or structural similarity

Genes annotated directly: is active in, IBA | located in, IEA, continued:
PSMD8, NDN, ETV5, USP1, NEIL3, LOC119863904, ZNF496, PRP4K, TOB1, ARMC12, PTMS, ADIRF, CENPBD2, SNAI1, TFAP2D, A0A8I3PLD1, AHNAK, NEUROD4, TBX19, A0A8I3NBL5, MRPL44, IRX3, LOC119876205, ZNF608, GLIS2,
H2AC15, LOC100685630, HSBP1, PSMD10, SAFB, ONECUT3, FBXO38, ANP32B, PER2, JAZF1, ELAC1, TICRR, DSPP, A0A8I3S5C9, DNTT, NHLH1, H2BC26, EMX2, A0A8I3MNH1, H1-3, DMRT1, LHX8, ALX4, PKP2, SOBP,
PRKRA, LIMK1, A0A8I3PS44, FOXF1, NAB1, TOP3A, PRM2, A0A8I3NSI4, SOX3, S100A5, USF1, APEX1, ZNF362, ESCO2, CLP1, HIC1, FOXD2, SENP3, TMA16, TRIP13, ANKRD1, RAD54B, CYREN, KIF20B, FAM111B,
EGR3, CHAF1A, DNPH1, ZSCAN4, ZNF395, LOC492221, OAZ3, PTF1A, IP6K2, LOC102156180, RIOK2, BRWD1, KIF20A, CALB2, ABITRAM, RFC4, CHAF1B, JRK, NCAPH2, PNRC2, LHX2, TIGD4, ZNF703, A0A8I3PX29, ARK2C,
LGALS9, SUFU, LOC100684429, UBC, EZHIP, ZNF555, DLX6, FOXS1, PAX5, A0A8I3NZV6, ZNF865, SLTM, ZSCAN31, LOC119881384, DMRTA1, ARID4A, PRDM16, BCORL1, SETD6, PAWR, A0A8I3MH75, LOC119877539, ZNF507, LOC102151165, RRP1,
NOBOX, A0A8I3PJW0, NR2E3, LOC484590, A0A8I3NVP5, IP6K1, BTBD18, KAT6B, ERF, CREB3L1, DMTF1, NKX1-1, FEZF2, N4BP2L2, LOC119868783, FBH1, KLF9, SLF1, LOC485121, GATA2, ZFX, RBM10, FGF1, CCND3, SOX6,
GPX4, CHRAC1, MLF1, FOXC1, CCNT1, ZNF691, TESMIN, A0A8I3PZL8, POU2AF2, LIN54, ARID3A, ZNF285, ZNF260, SPRTN, RNF168, LOC100687983, BIRC2, NFILZ, PRMT9, OTUD7B, SETD4, HEYL, NSUN2, MCM6, MAMSTR,
HENMT1, SMARCAD1, LOC100686718, LOC491803, ZFP3, EVX2, MUS81, ZNF460, CLK4, A0A8I3RY45, LOC119868798, MYEF2, A0A5F4C3R1, CRTC3, CREB3L2, EBF2, TRNAU1AP, A0A8I3NWY3, A1CF, CLK2, SPEN, LOC102154915, LTV1, PARP12, GPATCH1,
TFEB, CUX1, ZBTB22, NEIL1, MTDH, SP1, CDAN1, NLRP5, SPOPL, THEMIS, UBE4A, ZNF23, USP18, ANXA3, STAG2, PPP2R5D, LOC484969, LOC102157134, NPAT, EZH2, ZNF71, GCM1, CRY1, A0A8I3RV26, CMPK1,
ATF5, HES5, ZNF227, AXIN1, SS18L1, SMC1A, A0A8I3NUJ1, TNFAIP3, A0A8I3PR69, NSFL1C, ZHX2, GATA5, CHD2, GSK3B, PCIF1, A0A8I3NZK1, HSPB7, FOXM1, AGAP2, ZNF280D, SPDEF, PBX2, LOC487079, ZNF488, ZNF461,
LOC102151636, LOC119868536, MAF1, A0A8I3S0P7, CDKN2B, ZNF397, DDB2, TGIF2, YOD1, SALL3, ZFP1, PRR11, ZNF331, USF3, CENPH, ZNF18, PPIL4, CDYL, KLF14, CDK4, PHC1, LHX5, XRN2, ZNF667, ALPK3,
SND1, TFAP2C, A0A8I3MB42, APTX, BNIP3, LOC119866208, TNKS, RBM7, LOC100687713, ZNF180, INTS11, HOXD13, HMG20A, SCRT1, A0A8I3NCX3, A0A8I3NUE4, THAP7, IFRD1, ERG, INCENP, MEIS2, ZNF783, LOC119864477, IRF6, LOC119876014,
ING1, NVL, KLF15, FOXL3, GSC, IRX4, A0A8I3P0Y3, PITHD1, PRCC, PARD6B, LOC100688306, ATF6, NUDT16, RBPJL, ZNF510, CHCT1, MCM3, ONECUT1, AURKC, WAC, RMP64, WDR5B, MYF6, TRIB3, ZNF445,
LOC100686431, LOC119868340, LMX1A, PHC3, CDC25C, HNF4A, NSD2, HES7, HUWE1, HOXA3, HSF2, TBX6, HNRNPR, CELF3, ZBTB4, LOC484341, PKNOX1, RRAGC, H2BK1, LARP6, MLXIPL, A0A8I3S8M0, KLF3, HOMEZ, H2AX,
FOXD3, NFKB2, SIRT3, CDX4, EHMT2, CCDC82, A0A8I3N1C2, HMGB2, A0A8I3PI78, EYA2, DEPDC1, A0A8I3PSF2, H1-5, ZBED1, A0A8I3P772, TFAP2E, ZNF35, DDX31, CDK17, MRNIP, ZSCAN25, ZNF704, CRTC1, ZNF556, CCNL2,
ZBTB49, GEMIN2, EVX1, PTTG1, A0A8I3Q3B3, FHL2, LOC100684878, SAMD11, ETV6, MOB1B, SAMD1, HABP4, NFKBIZ, A0A8I3NP47, TTBK2, IK, MYBL1, PMS1, EOMES, EGLN1, FMN1, RAD18, LOC610407, TCF23, FOXN3,
ALKBH6, HNF1B, CCNB3, GSK3A, PAXBP1, A0A8I3PL00, FOXG1, PNLDC1, APBB1, FOXL1, MORC1, RABL6, CLIP3, CUX2, A0A8I3NWA6, NFS1, A0A8I3PNT1, ADI1, OPTN, RRAGD, NR1D1, LOC119868183, LOC119868036, MAGEB18, NR4A2,
SYNPO2, RLIM, ZSCAN26, BRDT, ATXN7, ZNF250, STK17B, CCNH, FOXB1, GATA6, NPAS1, A0A8I3MNB4, SCRT2, MEIS1, ZXDC, MAPK1, ZNF483, A0A8I3NBQ5, SMYD3, TP53BP1, ZBTB42, FOXJ2, CDK5, MEIG1, ZNF12,
DCUN1D5, NEDD8, H2BC3, GTF3C3, SERTAD1, ZFPM2, A0A8I3SB09, LOC100686146, RRAGB, OVOL1, ASCC3, BACH2, ZNF875, CDK1, SETDB1, ZFP92, MSH6, KIF18B, FOXP4, PPRC1, BRIP1, MEIOB, BRD4, RASSF2, ZNF286A,
PRRX1, A0A8I3PFA5, INKA1, ZNF597, TEX15, PSMG2, ZNF79, ELF1, ZNF436, WT1, ITPKB, BRAT1, MVP, LOC486445, ZNF304, HOXA5, UBA52, PRKAA2, PSMB8, INO80D, POLH, LOC100683783, LOC119879597, DTWD1, MCM2,
ZNF407, NOVA1, TDG, AGO1, TBX1, AMMECR1L, MAGED4B, ZNF792, POLK, SFMBT2, TNKS2, PRICKLE1, REV3L, MIDN, CREBRF, CDC7, LIMD1, ZGRF1, ZBTB46, GTF2IRD1, ZNF624, LHX1, LOC119876038, RPAIN, ESX1,
CTCFL, PARP14, RELA, LOC119867697, DNASE1L1, CSNK2A1, MAGEB10, PIWIL2, A0A8I3PSK4, EXD2, LMO2, SUB1, RRN3, MDN1, KLF1, ZBTB8A, CRTC2, ZBTB41, CDC25A, HMGN4, LOC100686571, ELF3, LOC119871425, A0A8I3PGW6, BRD9,
RBM6, REXO1, CITED1, ZNF660, A0A8I3SAV6, TRAF7, LOC100682826, ATXN1, CMTR2, SOX10, FAM50A, SOX8, NGLY1, A0A8I3MY25, ADNP2, MGA, LOC119869165, WTIP, BTG1, TRUB1, SENP7, HIPK4, KLF2, NR2E1, TLX2,
GRHL1, DET1, POLB, ZNF385B, OTUD7A, GTF3A, MESP2, CHD5, IKBKG, SKI, SIRT6, EAPP, DNAJC8, USP36, PAX4, SF1, OLIG1, DCUN1D3, MDC1, NFAT5, IRF2BP1, PPP1CC, HLF, REST, POP7,
CLIP2, ECT2, NKX3-2, FOXO4, LOC119868496, HOXB9, CXXC5, SMNDC1, PDE2A, DDX17, CABIN1, ING5, ARHGEF5, PHF19, ST18, FBXO43, LOC102151410, UBN1, RFC1, INKA2, ZC3HC1, ANHX, NEUROD6, CREB3L3, CDKN1C,
ZNF19, ZFP69B, ZNF142, DTL, OIP5, MAPK15, MACROH2A2, MYCBP, ATMIN, LDB2, ZNF329, A0A8I3MGW2, UBB, ZNF583, ANXA9, ZNF454, A0A8I3NZU7, STRA8, DMRTC2, FOXP3, SRRM4, TBX5, DLX3, A0A8I3NQH0, LOC479185,
TIGD7, ZNF513, EGLN2, NR3C1, NFE2L3, MLF2, HOXB7, GCFC2, CDK11, ETV3, IER3, ZNF529, ZFP41, NGRN, RTCB, ZNF654, DACH1, SAC3D1, CCAR2, TARBP2, ZNF521, ADIG, LOC119878700, ITPKA, CDIP1,
ZNF391, LOC119878088, LOC491808, ZSCAN10, GSX1, TLE2, DLX4, PAPOLB, MSH2, RHNO1, LOC119877067, PRKAB1, AK6, KDM4A, NOVA2, ZNF281, CHD7, TC2N, RNF40, PHF23, CEBPE, FAM53A, SOHLH1, ELK4, FERD3L,
SOX15, ESR2, ACTL7A, TNNI3K, PRPF39, ZNF621, BTG4, VAX1, UACA, VSX1, MNX1, BHLHE22, GPATCH8, REXO4, CCAR1, ZNF664, TP53RK, ASPSCR1, PPP2R5C, SETD7, LOC119876795, BUB1B, INPP5E, NFATC1, NR2F6,
FANCD2, ZBTB3, ZNF366, PAXX, CSRNP3, ZNF408, AKIRIN1, H2BL1, FOXN1, ZCWPW1, LOC102152879, A0A8I3PZK1, PRDM14, RFX6, DND1, HOXC13, ATAD5, A0A8I3RZN4, PPP4C, ESCO1, FOXR1, ZNF263, ZNF485, LOC119869187, PLA2G4A,
SALL4, TP63, FEV, PHOX2A, L3MBTL2, BMAL1, XRRA1, PDCD2, RNF25, TCF21, ZNF248, ZNF276, TRMT112, KIAA1614, PPP4R2, ZNF140, SRSF6, SYAP1, EIF1AD, EN2, GCM2, PPM1E, ANAPC11, MAGED2, ZIM2,
LOC100682666, DAPK3, USP28, TRIM33, CARD8, MXD3, ADAT2, TRMT61A, CLK3, ZIC5, DNTTIP1, CHCHD2, TP53INP2, HNRNPUL2, ZNF653, ASF1A, MTOR, DLX1, METTL16, TBX10, ZNF10, LITAFD, TEX35, SPI1, SBNO2,
JMJD6, ZNF75D, BCL2L15, PADI6, CREB3, PAPOLA, KLF7, XRCC1, DOT1L, CC2D1A, EPM2A, BAG1, BCL3, LATS2, ZBTB43, PLK3, MPLKIP, SMARCD3, NR1I3, PSMA4, ZNF565, CDK15, WRN, SIM2, A0A8I3Q4H5,
NEUROG1, PRX, SKOR1, MAPK7, RRP1B, TRIM28, DAPK2, TLE1, ZBTB16, WDR70, A0A8I3S3W4, ATN1, POLDIP2, LIG1, GPBP1L1, A0A8I3NAV7, CHD6, TADA2A, AMMECR1, A0A8I3SCL8, A0A8I3SCQ1, A0A8I3PUR9, ZBTB11, DYRK1A, PDIK1L,
TGIF2LX, MAZ, PHIP, H2AC13, A0A8I3PXD3, TCERG1, FOXD1, SHOX, H2AC9, FOXK1, USP38, LOC119870089, RNF130, UFM1, ZNF229, CHFR, SIX2, HES6, NANOG, RFC2, FOXO1, H1-0, PPARGC1B, GID8, WBP2,
DXO, PARD6G, A0A8I3NNK5, TCEANC, PPP6R2, NEK7, ZBED6, SOX30, EZH1, FAN1, CCNE1, ZEB1, LOC119876617, ZNF396, HOXC11, A0A8I3N0K6, ZNF879, LOC100682968, YLPM1, FIGLA, ZNF580, SKIL, A0A8I3NGE8, OVOL3, SH3BGRL2,
LOC119878094, DLX5, MYCN, A0A8I3RTB2, PAX3, SCAF4, RRAGA, NSD3, CRY2, PBX3, GTF3C1, CAMTA2, LOC119878743, ZBTB7B, HOXB2, RNF6, LOC474964, CCNK, A0A8I3N540, DTYMK, DIDO1, TIGD5, ZNF287, SS18, PER1,
LOC106558999, RBM15, APOBEC3Z1, NFKBID, A0A8I3N458, THAP2, LBH, COMMD5, RBBP6, TFAP4, ZNF782, PBX1, DCLRE1A, USP4, SCMH1, NKAP, RUNX1, ZSCAN29, LOC119868182, CCNA2, OTX1, RASSF5, VEZF1, KHNYN, A0A8I3PFI9,
ZNF804B, A0A8I3PGD2, ZNF316, FLII, LOC612524, RBFOX1, MSH3, ESR1, GEMIN5, ATF2, ZNF319, H2AC19, ATF7IP2, LANCL2, PTPN13, ZNF623, ZNF517, U2SURP, TOX, ZNF574, A0A8I3PB03, LOC102151838, ODAM, SCNM1, SHLD2,
NTHL1, CENPV, FOXE1, ZC3H12D, LOC491957, NR1D2, A0A8I3MVY1, ISL1, NEUROD1, CSRNP2, HOXC10, A0A8I3MGZ1, SP110, RXRB, HSPB2, SOX4, RTCA, SOX18, NPAS4, GSC2, PRDM1, ZNF638, SP6, LOC119868770, NMNAT1,
A0A8I3P5Y5, NFATC4, FIGNL1, ZKSCAN2, HIRIP3, MCM9, LOC100688177, TEX264, GABPB2, RIPPLY3, NPAS3, ZNF518A, LOC100688441, PAX7, PUS3, ISL2, ZNF449, HSBP1L1, TCFL5, SNRNP200, CCDC174, ZNF771, RBM27, CDK19, ZNF575,
LOC106559800, ZKSCAN5, DUSP1, HSPB6, ZNF146, REXO6, ATAD2B, CRAMP1, CHD8, ZNF619, VGLL1, A0A8I3N2A5, BCL11B, SP3, MAFK, EIF2AK3, DMRTB1, JRKL, DROSHA, LOC106559183, FOXO6, CCDC124, A0A8I3PLP3, FBXO32, KDM8,
SIX4, CDK12, DAZAP1, ID4, SPATA24, OSR2, ZNF274, DUSP16, AIRE, BHLHE23, SRRD, SCGN, ZNF628, MAK, ZBTB2, PHF7, CCNE2, XPC, MXD4, NR4A3, LOC119881538, ZNF135, CBY1, SRARP, HSPA1A,
FOXR2, GADD45A, NAP1L4, MKKS, A0A8I3PXJ2, CBFA2T2, PHF3, PNKP, A0A8I3RYJ4, MBD5, PHC2, A0A8I3P9J8, SPRN, CDK2, TBX4, PPARA, THRA, SUMO3, RPAP2, NFXL1, ZNF609, STAT3, CDCA7, PLK1, HIVEP3,
RFC3, LRPPRC, FOXA1, A0A8I3N3C2, GABPB1, PBXIP1, FEN1, ZIC1, TRNP1, RFX2, PABPC4, KNL1, PAX9, MDFI, WDR20, ZNF827, LOC488951, CIZ1, HIKESHI, ZNF793, ZPR1, ELF5, MAGEL2, TIPARP, HOXC6,
SIX6, KIF23, NCBP1, C2orf42, RARA, POLDIP3, CIC, NCBP3, ZNF503, SMG1, PTBP3, A0A8I3PEN8, FOXF2, MXI1, PKNOX2, TPRKB, ZNF282, ZNF835, MEF2B, DNMT3B, WBP2NL, KLF10, S100A16, FAM111A, A0A8I3MC85,
NFIC, CSRNP1, ATRX, HMGN3, SWT1, KLF16, NTAQ1, HELLS, EYA1, CENPF, TP53BP2, LOC119865231, SCML2, HSF5, MSX1, ZNF790, TSNAX, ZNF581, FOXJ1, FOXB2, AFG2B, ZNF689, NEUROD2, BASP1, SP140,
FABP1, TSHZ1, JMJD4, RNF20, SERBP1, ZKSCAN1, MCM7, HMX2, ZNF292, BATF3, HOXB6, CLIP4, ZNHIT6, PABIR3, BANF2, DMRT2, EGR1, A0A8I3RYP4, SRPK3, DNASE1L3, DNMT3L, PPP2R1B, ETV3L, SOX7, CERKL,
MYOG, AHRR, ZNF283, BRPF3, A0A8I3P8I3, ZNF596, COPRS, ZFP14, USP15, GPRASP3, HIPK2, ZSCAN22, H2BC2, HLTF, USP12, LOC611670, DDX5, BRF2, PRDM12, PSMD9, A0A8I3PMJ3, A0A8I3NVG7, CDKL3, A0A8I3PVQ3, MESP1,
ZNF829, ABRAXAS2, A0A8I3NXI1, ZFP90, HASPIN, ATF4, HDHD3, SFMBT1, NSMCE4A, TSHZ2, ZBTB18, A0A8I3PWQ3, H2AC1, LOC100683001, SLC2A4RG, NEUROG3, ELF4, PTBP2, TGIF1, LOC100685048, CDX2, TWIST2, PADI2, CAMTA1, PROX1,
SNAI2, LOC102153919, BAZ2B, CACYBP, TCF15, NOL9, PANK4, S100A3, BCOR, PER3, ONECUT2, A0A8I3S5F4, REV1, LOC102152102, IRF3, ZNF786, L3MBTL1, NR3C2, A0A8I3PW20, ZNF34, PPP2R5A, ZNF394, CDK2AP1, CENPU, TESK1,
LBX2, POLE4, KDM1A, A0A8I3MLV4, RFXANK, GRHL3, ATR, HOXD1, THRSP, ZNF382, SPOCD1, MAGEB4, ID1, IRF2BP2, ARID4B, MAFF, SOX21, TADA2B, A0A8I3S4R2, CHEK2, NACC2, ZFC3H1, RECQL5, BARHL2, PSME3IP1,
NRL, GLI3, HEY2, AHR, ZNF317, FANCL, NR2C2, A0A8I3MSZ9, PRKAG1, TLE4, RAD54L2, ZBTB17, PRDM5, RBM5, CHD4, ZNF500, NKX2-6, ATF3, IRF1, RAD52, LOC119879604, AGTPBP1, A0A8I3MCV7, RBM46, PWWP3A,
PTTG1IP, SAFB2, DDIAS, CPEB3, LOC611067, PTPN2, KLF11, ANXA10, DMWD, OTX2, HAND2, CGGBP1, ZSCAN16, UBE2Z, FBXO5, ETV1, DHX36, A0A8I3P8X6, PIWIL4, DUSP4, LOC492024, A0A8I3PKF2, GATAD1, LOC119863913, LOC119877882,
PSMA8, GLIS1, SHOX2, A0A8I3Q8K4, JPT2, FOXE3, METTL18, WDR4, ZNF322, MAFG, NAIF1, POLM, N4BP1, UBLCP1, A0A8I3PS29, ABRAXAS1, HNRNPL, MYF5, KIF18A, USP40, A0A8I3Q3X7, TCEANC2, HNRNPC, WDR76, FBXL3,
CRBN, LOC119868780, DUSP2, TCIM, PSMD4, IPPK, USP34, MYT1, CEBPG, A0A8I3NP50, A0A8I3S8T3, JMJD8, SALL1, NSMF, CELF4, RACGAP1, KLHL31, PHF11, CDKL4, MAFA, EGLN3, HOXC5, FOXA3, TRIB1, PSMD13,
TCF19, KHDRBS2, PUS1, SOX14, STK11, ANXA1, RGS12, ISG20L2, PIN1, ZBTB7A, NUPR1, BTG2, PRDM15, SSBP2, DBR1, SIX3, XPO1, MARCHF7, JPT1, POLL, USP25, CGAS, RNF167, HIVEP2, LOC100856762,
EPAS1, TEX10, MCIDAS, ZBTB40, CELF6, A0A8I3NLR5, HIVEP1, CLK1, ARID5A, NUDT4, MT4, ZKSCAN4, OAZ1, LOC482454, PHF12, ZGPAT, CDKN1A, SMYD1, TLX1, LOC119877881, A0A8I3PR81, RECQL4, CCDC59, LOC119870868, UBXN2B,
ATM, LOC119876977, IGF2BP3, KCNIP3, A0A8I3NWU9, H2AC25, LOC119878915, A0A8I3NS06, APBB2, ANXA13, TRAIP, UBN2, DONSON, CSRP3, ZNF770, HOXD3, H2AC14, ALKBH8, ZNF184, CALB1, BOLA2B, BMP2K, HOXD9, HNF4G, CCNF,
ING2, PURG, DMRT3, A0A8I3MLY3, PRMT5, ZSCAN12, A0A8I3NAT2, UBR5, LOC119868751, MRTFB, MIXL1, TCF20, LHX3, ZNF502, METTL23, ZNF169, RSRC1, A0A8I3PE08, PRKAG2, KDM5A, RAG1, SYNPO, GLI2, ATOH1, LOC119868502,
FOXO3, BARX2, FOXN2, ALX3, AGO2, LOC100856603, A0A8I3RWS2, LOC100688858, PGBD5, A0A8I3MJY7, CENPQ, LOC606761, SP5, ZNF777, BHLHE41, A0A8I3PPJ5, OPRL1, MAD2L1BP, PHF13, LOC119868495, ARNT, DEF6, NFX1, HOXA10, ZNF70,
TGS1, EYA3, SPIC, A0A8I3PK62, LHX4, PTPN22, FOXC2, DNASE1L2, RASSF1, HINFP, CCNDBP1, DDX25, ETS2, CIART, PDCD4, A0A8I3P8B5, FOXJ3, RNF169, FYRD1, LOC607038, HSPA4L, ZFHX2, ZNF157, ATXN1L, LMO3,
H1-4, ZNF383, ZKSCAN8, RIPPLY1, ATOH7, LOC119868799, SMARCB1, RBM26, TFDP2, EGR4, LOC106559648, TSPYL2, ANKRA2, NMRAL1, APOBEC3Z3, SAP30BP, GPRASP2, BMAL2, LOC119870872, PUS10, MSC, PADI1, USP10, KHSRP, MCM3AP,
DLX2, CAND2, LIG3, ATAD2, ZNF711, HOXB1, SP100, PNO1, DNMT3A, A0A8I3NNQ0, HDGFL2, TRDMT1, TRIB2, PLAA, TSNARE1, ZSCAN2, ZNF24, GTF3C2, CHD1L, GMCL1, KAT6A, UFSP2, HOXA2, NKX2-8, ZSCAN1,
MACROH2A1, SSBP4, NLRC5, GPBP1, DUSP5, FAF1, RESF1, ZBTB5, DMRTA2, A0A8I3NGB2, UBP1, DMBX1, CIPC, KLF13, SSB, CDKN2D, GLIS3, CDKN2C, SPZ1, TRMT9B, MBTD1, KDM2A, WIZ, HELT, H2AC6,
ZNF444, PASK, A0A8I3MZM4, CENPBD1, NKX2-3, NFATC2, SETD2, RGCC, BNC1, LOC481675, CDCA5, CNOT12, ANKRD54, A0A8I3PWE4, PURA, APEX2, PPP6R1, KMT5C, LPIN3, ZNF341, ZNF354B, ZMYND8, PHOX2B, CHML, HOXB5,
NOAZFP, ZNF133, LOC106559057, ELF2, RGS7BP, ID3, NOSIP, FUBP3, SMYD2, OGG1, A0A8I3N445, ERFL, ZNF354A, WTAP, TIGD3, POGZ, PAXIP1, CCDC85B, A0A8I3MNU8, GPRASP1, LOC611908, A0A8I3MHY8, HMGN2, ZFP62, MYOD1,
ELP5, ZIC2, MCMDC2, TBR1, NCBP2L, ZCCHC18, KLF17, ARID5B, OSR1, ALX1, GMNC, DCLRE1B, HOXA1, MIS18A, PTBP1, ZNF750, CDKL2, RBM11, TOB2, ZFP64, LOC481034, EBF3, SCAI, TAF15, IP6K3,
NKX6-2, A0A8I3MJY8, EMX1, MTUS1, ZNF8, PKP4, NACC1, TESK2, FOS, GTF2B, RBM47, CELF1, LOC119878037, ENDOG, PRMT1, TFE3, XNDC1, LOC119864260, PKP1, A0A8I3PM98, METTL3, LBX1, A0A8I3MMK0, TBX20, HIF1A,
EXO1, ZNF189, BTG3, ZCWPW2, ZNF239, NFE2, ZC3H3, ZNF853, TRIM24, DDX42, CHTF18, LOC119868881, LOC119871538, ZBTB47, THYN1, ZNF785, ZNF662, MORC4, TRMT6, LOC102155336, MPHOSPH8, LOC119874734, TRMT10C, CELF5, HOXD10,
ZNF268, MYCBP2, SLF2, TOX3, DYRK2, MKI67, PSMD1, ID2, TBX21, ZNF326, LOC106558942, BARHL1, A0A8I3N0B3, BNIP3L, WRNIP1, MTF2, AKAP8, BLM, TOP2B, SIRT1, TOP3B, ZNF775, SMC1B, CPEB4, BSX,
H2AC21, NSMCE1, S100A8, MSH5, USP39, BHLHE40, ZNF205, HMGN1, EXO5, CEBPB, LOC100855887, A0A8I3PQJ3, FOSL1, NUPR2, ISX, LOC612779, RAD54L, PKMYT1, MAGEE2, TDRD9, ZNF473, H3C4, TET1, PCNP, CDK6,
A0A8I3N9J1, ADNP, LOC119865119, IPO5, ELK1, HOXB13, A0A8I3PL04, MT-III, NUFIP1, GMEB1, ZNF398, SETDB2, A0A8I3PC57, SMARCA5, PTMA, SAP18, ZBTB39, MX2, DCUN1D4, LENG8, A0A8I3PXR2, VENTX, DNMT1, FOXA2, MYRFL,
LOC119868537, A0A8I3Q4U9, IFI35, A0A8I3MH03, CDK3, LOC484934, BAG5, ZNF599, KDM7A, GCNA, A0A8I3N806, TET2, PSMB1, MLX, PYCARD, TSC22D1, HOXC8, CREBL2, PRRX2, HOXA13, CIRSR, SENP2, A0A8I3NL40, A0A8I3RPN8, LOC119877135,
USP24, SNAI3, ECPAS, GATA1, ZFP28, LOC100685462, ZBTB9, HMX3, TP53INP1, ZNF516, SAMSN1, DHX30, LOC491788, SRA1, HOXA9, TBX15, SF3B3, RAI2, CDK18, ZFHX3, NKX1-2, A0A8I3Q4R3, ZNF280B, NUDT3, A0A8I3MZ70,
CDT1, H2AC16, CREB3L4, CCNL1, PAX1, ZNF385D, ATOH8, LOC100688940, ITPKC, PLAGL2, A0A8I3N669, DPPA3, BIRC7, CHD3, ALKBH1, H2AJ, NKX6-3, NR1H2, CNOT6, ZNF668, SIM1, GABPA, LOC607384, H2BC21, ZNF275,
KLHL15, PERM1, PWP1, MLLT6, LOC492181, GFI1B, BATF, AIRIM, ZBTB10, OXR1, MAGEF1, GMNN, APOBEC2, MORC3, CENPP, DCAF7, SBNO1, PATL2, UNG, ZNF174, USP35, A0A8I3PWM3, SYNPO2L, RLF, USF2,
FAM120B, VSX2, SPOP, HNRNPLL, HMX1, ELP3, GSX2, A0A8I3NGH3, GCHFR, HOXA7, LOC490972, A0A8I3Q0I7, HOXA6, SOX12, RALY, RNMT, MID1IP1, JARID2, LOC484365, RAD17, HNRNPUL1, PARD6A, ZNF252, PEG3, ISG20,
LOC100686569, DDB1, ZNF713, PLK4, LOC119868268, USP5, NR2C1, C11orf54, MSRB1, ASCC1, IRAK2, ZNF404, DRGX, ZFPM1, CENPB, DPRX, NKX2-4, ZNF484, PRKAG3, CLIP1, SRF, ZNF334, TOX4, RNF4, BUB1,
CITED4, CENPA, PSMD2, NR1H4, ZNF114, ZNF300, EN1, SAMD7, FOXI1, CEBPZ, LOC102152013, MLXIP, KDM5C, H2AC4, VCP, A0A8I3P1M3, GBX1, LOC111094768, MSX2, PSMB10, H2BC15, SMC5, NYNRIN, DDX47, LOC102152670,
ZNF7, CAND1, CITED2, ZNF22, A0A8I3P1W6, A0A8I3Q7B3, HES3, ILRUN, TCERG1L, TTF2, TIGD2, HSPH1, BANF1, DEK, SASH3, ZUP1, LOC609817, ZNF467, ZC4H2, SOX17, ZNF746, MITF, LOC607692, LOC611989, NFE2L2,
DRAP1, HNF1A, DYRK4, NKX3-1, NHLRC1, PRKAB2, VDR, XBP1, A0A8I3MD81, ZFP37, MEAK7, OLIG2, MEIOC, SKOR2, LOC119878383, PRDM4, HAND1, NKX6-1, RREB1, IGF2BP1, MZF1, NR0B2, ZNF197, RAI1, EEF1E1,
TFCP2, MYBL2, TLX3, LOC477391, LOC482938, ZSCAN30, RSBN1, LYL1, TSPYL5, RIF1, ALYREF, ANXA4, GZF1, MAD2L2, A0A8I3N8M3, TET3, PRDM13, MAPK6, DCPS, SOX11, USP30, TRMT10B, ZNF501, SAMHD1, A0A8I3P1G5,
API5, BRPF1, ZNF367, ZNF219, USP26, CILK1, SERTAD3, C15orf39, TAL2, IGHMBP2, MEF2D, A0A8I3S165, GBX2, CST11, APBB3, FOXK2, MSGN1, A0A8I3NLH6, PRDM8, NLRP1, IRX6, ZNF217, YEATS2, ING3, RAX2,
CPSF1, MUTYH, A0A8I3NL97, MOK, RFC5, SATB2, SACK1G, ZCCHC12, NCOA1, MEOX2, TCF24, MNT, LOC111098992, PKP3, NEUROG2, ANXA2, PRDM2, TRIP4, LOC111089966, BCL11A, PCLAF, HES2, IPMK, ZNF830, RFX5,
A0A8I3NV88, CDX1, AXIN2, A0A8I3MUP8, POGK, RALYL, EIF4ENIF1, LOC119875988, CCNP, CDCA2, A0A8I3Q546, IRAK1, COQ7, RFX7, LOC102156679, HESX1, FLCN, TLE7, NAB2, VRK2, MTF1, LOC482280, CDK13, TWIST1, BACH1

Genes annotated directly: is active in, IEA | located in, IEA (31):
- ADARB2 (adenosine deaminase RNA specific B2 (inactive))
- AMBRA1 (autophagy and beclin 1 regulator 1)
- CUL5 (cullin 5)
- ELOF1 (elongation factor 1)
- FBXW7 (F-box and WD repeat domain containing 7)
- INTS14 (integrator complex subunit 14)
- INTS8 (integrator complex subunit 8)
- KAT8 (lysine acetyltransferase 8)
- KLHDC2 (kelch domain containing 2)
- MCRIP2 (MAPK regulated corepressor interacting protein 2)
- MSL2 (MSL complex subunit 2)
- NELFA (negative elongation factor complex member A)
- NELFCD (negative elongation factor complex member C/D)
- OGT (O-linked N-acetylglucosamine (GlcNAc) transferase)
- OTUD3 (OTU deubiquitinase 3)
- PSMA2 (proteasome 20S subunit alpha 2)
- PSMB4 (proteasome 20S subunit beta 4)
- RBM33 (RNA binding motif protein 33)
- RNH1 (ribonuclease/angiogenin inhibitor 1)
- SHMT2 (serine hydroxymethyltransferase 2)
- SPSB3 (splA/ryanodine receptor domain and SOCS box containing 3)
- STUB1 (STIP1 homology and U-box containing protein 1)
- SUPT4H1 (SPT4 homolog, DSIF elongation factor subunit)
- TAF7 (TATA-box binding protein associated factor 7)
- TASOR2 (transcription activation suppressor family member 2)
- TNRC18 (trinucleotide repeat containing 18)
- TRNT1 (tRNA nucleotidyl transferase 1)
- TSSC4 (tumor suppressing subtransferable candidate 4)
- XPO4 (exportin 4)
- YARS1 (tyrosyl-tRNA synthetase 1)
- YTHDC1 (YTH N6-methyladenosine RNA binding protein C1)

Genes annotated directly: is active in, IBA (239):
A0A8I3MEU5 A0A8I3MFE6 A0A8I3MHN8 A0A8I3MIW6 A0A8I3MKR6 A0A8I3ML65 A0A8I3MRX4 A0A8I3MSC0 A0A8I3MSK5 A0A8I3MSW4 A0A8I3MT66 A0A8I3MTG6 A0A8I3MTI1 A0A8I3MUU5 A0A8I3MV54 A0A8I3MVX6 A0A8I3MYD1 A0A8I3N0P9 A0A8I3N0Q9 A0A8I3N2V9 A0A8I3N554 A0A8I3N5W8 A0A8I3NBZ4 A0A8I3NCQ9 A0A8I3NGH1
A0A8I3NHF3 A0A8I3NHW4 A0A8I3NL47 A0A8I3NMM1 A0A8I3NMS6 A0A8I3NMZ8 A0A8I3NNM6 A0A8I3NP33 A0A8I3NPP5 A0A8I3NSN9 A0A8I3NXL7 A0A8I3NY26 A0A8I3NYV1 A0A8I3NZ01 A0A8I3NZG6 A0A8I3P0E7 A0A8I3P1G9 A0A8I3P2U0 A0A8I3P446 A0A8I3P4P9 A0A8I3P6S3 A0A8I3P7F0 A0A8I3P8M2 A0A8I3P9X3 A0A8I3PB01
A0A8I3PE27 A0A8I3PF32 A0A8I3PF62 A0A8I3PFZ3 A0A8I3PGB2 A0A8I3PKY7 A0A8I3PMW8 A0A8I3PMY7 A0A8I3PNP8 A0A8I3PNY6 A0A8I3PNY9 A0A8I3PP13 A0A8I3PQB1 A0A8I3PQY0 A0A8I3PUW8 A0A8I3PZH8 A0A8I3Q020 A0A8I3Q4U7 A0A8I3Q523 A0A8I3Q655 A0A8I3RS26 A0A8I3RXJ7 A0A8I3S200 A0A8I3SBY6 ACTL7B
ACTR10 AKTIP ALKBH7 ANK3 ARIH1 AURKA AURKB C12orf50 C21H11orf58 CC2D1B CCNA1 CCNB1 CCNB2 CCNG1 CCNG2 CCNJ CCNO CCNQ CDKN3 CETN1 CETN2 CETN4 CKS1B CKS2 CRABP1
CRLF3 CSNK1G2 CTSK CUL1 DAW1 DDX10 DDX46 DDX49 DDX51 DNAJB3 DNAJB6 EIF4B FABP4 FABP9 FGF11 FGF12 FIGN FMN2 GPATCH2 GPATCH2L HDGF HELQ HFM1 HSP90AA1 HSPA14
HSPA2 ISG15 ITPA JADE2 KCTD1 KIF3B KLF18 KPNA5 KPNA6 KPNA7 LAS1L LOC100684434 LOC100684571 LOC100685053 LOC100686507 LOC100856028 LOC102156800 LOC111089988 LOC111090648 LOC111094434 LOC119863875 LOC119867150 LOC119867156 LOC119868768 LOC119868778
LOC119873859 LOC119878910 LOC475563 LOC476784 LOC479011 LOC483905 LOC486307 LOC486787 LOC487015 LOC487020 LOC491817 LOC607817 LOC607889 LOC609637 MAPK10 MAPK11 MAPK12 MAPK13 MAPK3 MAPK9 MKNK2 MOB1A MOB3A MOB3B MRPL33
NCAPG NEK2 NKTR NOS1 NOS2 NOS3 PABPC1L PABPC4L PABPC5 PALD1 PATL1 PCBP2 PCBP4 PFN1 PHF2 PHKG1 PIEZO2 PIN4 PIWIL1 PKIA PP2D1 PPCS PPEF1 PPEF2 PPIA
PPIF PPIG PPM1N PPP1R8 PRR7 PSMD6 PSPC1 RBM15B RBMS2 RBP1 RBP7 RNASEH1 RPS27A SFPQ SGK1 SGK2 SUMO1 SYNCRIP THUMPD1 TNPO2 TSR3 TUBG1 TUBG2 TXNDC2 UBE2C
UBE2E1 UBE2E2 UBE2V1 UBL5 USP13 WDR38 YBX1 YBX2 ZBED2 ZBED3 ZC3H11A ZNF646 ZNF683 ZNF846

Genes annotated directly: located in, IEA; ISS (25):
ADRA1A, ADRA1B, APP, BRCA1, CFTR, CLN3, CLNS1A, DES, DLD, DSG1, EPB41, ERBB2, HORMAD1, HORMAD2, IL1A, MDM2, MEN1, MYH9, NUDT1, PKHD1, PRKCD, RAN, TBX2, TGFB1, TH

Genes annotated directly: part of, IEA (5):
RGS2, SYNE2, HAS3, RGS4, LOC609612

Genes annotated directly: is active in, IEA (23):
DAPL1, DDX56, ENDOD1, FBXO42, FBXO44, INTS1, INTS15, LETMD1, MAT2A, MPO, NPR2, NQO1, OAS1, PPP2CA, RRM2, SCG5, SMURF1, SPINDOC, STRAP, TRAF3IP2, TSLIG1, UVSSA, WNK1

Genes annotated directly: is active in, IBA | located in, IEA | part of, IEA (5):
MTUS2, CHD1, RERE, REL, RELB

Genes annotated directly: located in, IEA | is active in, IBA (6):
- CDKN1B (cyclin dependent kinase inhibitor 1B)
- CLUL1 (clusterin like 1)
- HSPA4 (heat shock protein family A (Hsp70) member 4)
- LOC100686099 (zinc finger protein 84)
- LOC484559 (zinc finger protein 568)
- NKX2-1 (NK2 homeobox 1)

Genes annotated directly: located in, IEA; ISS | is active in, IBA (8):
FOSB SMN PPP1CA TP53 PRKACA TBXT PPARD HSPB1

Genes annotated directly: is active in, IBA; IEA | located in, IEA (41):
AKIRIN2, ARID3C, CBFA2T3, CDK9, CUL4A, FOXP2, IPO4, IWS1, L3MBTL3, MACC1, MAFB, NFKBIL1, NR6A1, POLQ, PRDM10, PSMA7, PSMB2, PSMB3, PSMB5, PSMB6, PSMB7, RAX, RBM20, RNF7, SHMT1,
SMARCA1, SNIP1, STAT2, STAT4, STAT5A, STAT6, TLE3, TRMT1, TRMT1L, USP47, WEE1, ZFP91, ZHX1, ZHX3, ZNF143, ZNF652

Genes annotated directly: is active in, IBA | located in, IEA; ISS (21):
AICDA, ANP32A, AR, CLU, CRX, ESRRA, GATA4, HMGA1, HMGB1, HSPB8, LGALS3, MASTL, NR4A1, PPARG, PRKDC, SOX9, SRY, TFAP2B, TNP2, VHL, WEE2

Genes annotated directly: is active in, IBA | located in, ISS; IEA (17):
BIRC3 S100A4 CCND1 BRD2 KDM5D SETD3 USP37 PAX8 NLK RPS3 MTPN SOD1 DAXX FTO PTEN CRYAA HSF4

Genes annotated directly: located in, ISS; IEA (24):
POU1F1, ACTB, LOC106558887, RHOA, GNAQ, MT2A, NEDD9, PDC, TUBD1, MT1E, COMMD1, NFKB1, SRP54, RAD51, NME1, RAC1, OOEP, PTHLH, GAPDH, BIRC5, AQP1, INPPL1, NME2, TRAPPC2

GO term: nucleus
A membrane-bounded organelle of eukaryotic cells in which chromosomes are housed and replicated. In most cells, the nucleus contains all of the cell's chromosomes except the organellar chromosomes, and is the site of RNA synthesis and processing. In some species, or in specialized cell types, RNA metabolism or DNA replication may be absent.
Identifier: GO:0005634
Synonyms: cell nucleus
Parent terms: is a intracellular membrane-bounded organelle
Child terms with annotated genes: nuclear envelope (294); nuclear microtubule (1); nuclear lumen (2762); nuclear inclusion body (7); germ cell nucleus (15); pronucleus (11); nuclear protein-containing complex (1301)
